Organism: Homo sapiens
Source: miEAA, miRPathDB Reactome mature

microRNAs (2):
- hsa-miR-34a-5p
- hsa-miR-582-5p

microRNA set: Caspase activation via Dependence Receptors in the absence of ligand
